Kinase: STK35 (serine/threonine kinase 35)
Species: Homo sapiens
Database: KEA3, Cheng.PPI library
Content: binding partners compiled by Cheng and colleagues

Interacting proteins (6):
- BMPR1B (bone morphogenetic protein receptor type 1B)
- PDLIM1 (PDZ and LIM domain 1)
- SMAD4 (SMAD family member 4)
- SMURF1 (SMAD specific E3 ubiquitin protein ligase 1)
- ELAVL1 (ELAV like RNA binding protein 1)
- TGFBR1 (transforming growth factor beta receptor 1)
